Relations of Homo sapiens FBXL19 in MSigDB transcription factor motif sets, through Pathway Commons

FBXL19 has its expression controlled by ARNT; CREB1; EBF2; EGR2; ESRRA; HAND1; KAT2B; MAX; MAZ; MYC; NKX2-1; PAX4; SF1; SP1; VDR; ZBTB14.